microRNA set: neurotrophin receptor binding
Species: Homo sapiens
Database: miEAA, miRPathDB GO Molecular function mature

microRNAs (11):
hsa-miR-429, hsa-miR-200b-3p, hsa-miR-200a-3p, hsa-miR-21-5p, hsa-miR-10a-3p, hsa-miR-200c-3p, hsa-miR-583, hsa-miR-448, hsa-miR-376c-3p, hsa-miR-218-1-3p, hsa-miR-302a-5p
